Disease: Chronic skin ulcer
Species: Homo sapiens
Database: DisGeNET, all sources
UMLS: C0157738
Class: Disease or Syndrome

Score 0.1 to 0.3 (2):
PDGFA PDGFRA

Score below 0.1, mostly text-mined (7):
CSF2, DCN, MMP2, TNF, CCRL2, EIF2AK1, CCHCR1
